Organism: Homo sapiens
Source: CellMarker 2.0
Tissue: Eye
Condition: normal

Marker genes (2):
- MYH11 (myosin heavy chain 11): experiment (PMID 34584087)
- MYL9 (myosin light chain 9): experiment (PMID 34584087)

Cell type: Smooth muscle cell, Eye
Cell Ontology: CL:0000192
Papers: Multi-species single-cell transcriptomic analysis of ocular compartment regulons. Nature communications 2021 (PMID 34584087)
